Organism: Homo sapiens
Source: ChEA3 tissue library, heart
Content: genes co-expressed with the factor in samples of this tissue

Co-expressed genes (300):
FAM227A, ZNF43, ZNF141, STXBP4, ZNF462, ASXL3, CCDC171, ZNF549, CEP152, GPATCH2L, PUS7L, ZNF254, ZNF273, ZNF551, EDRF1, TULP4, NPAP1, XRCC2, IGFL4, ZBTB8B, ERCC6L2, ZNF625, ZNF268, ZNF780A, ZNF714,
ZNF107, WRN, TPH2, KCNB1, SIGLEC8, MCM9, BTBD3, ZNF708, ZBTB35, EPC1, DDHD1, ZNF701, DMXL2, RP11-453N18.1, ZNF737, CDC14A, KIAA2012, NRIP1, RDH16, ZNF28, RP11-1023L17.1, EFHC1, ZNF543, HELB, USP6NL,
FANCC, ACVR2A, CECR7, MCPH1, LRRC37A4P, TIAM2, CREB1, ZNF552, ERVW-1, ZNF788P, SMAD2, PFN1P2, CCDC18, IYD, INO80D, DNAH14, RP11-226E21.4, GSTO2, SHISA9, HSD17B2, SLC16A10, ZNF660, ZKSCAN2, ARID2, ZNF678,
ZNF480, MTERF1, DYRK2, ATAD2B, NCBP3, CCDC88A, SOX5, KIF27, DYNAP, ZNF44, ZMYM4, KIF6, FAM47E, HNRNPU, DHX57, ZNF850, ZNF85, CDKL5, ZNF793, ZNF525, CFL1P1, ZNF595, TTC34, ZNF721, ZNF490,
USP3, CCDC30, MIER3, RBM26, ZNF876P, ZNF37BP, NOTCH2NLA, ZNF445, SPATA17, BIRC6, CHST6, MAGI2, TTC21B, AKR1B15, RP11-646I6.3, ANKRD36C, SUZ12P1, ZNF571, SCIN, ZNF154, AL023806.1, ANKEF1, HNRNPA1P54, SLC60A2, CNTLN,
KAT6B, ANGEL2, ALOX12P2, ZNF529, OPRM1, ZNF829, CHRNA7, EFCAB3, APOL4, SSTR2, WDR89, LCORL, ABRAXAS1, KRABD5, PHLPP2, HYDIN, ZNF431, DET1, SLC35A3, MMS22L, ZNF736, TBC1D32, ZNF776, ZSCAN12, TTF2,
CENPC, ZNF124, ESR2, MRPL42, E2F5, DENND11, MDM4, ZNF778, CAPS2, FAM13A, BACH2, ZNF614, HYCC2, MTO1, XKR5, ANKRD36, ZNF548, ZNF426, MPHOSPH9, AP000769.1, SLC13A4, MTARC1, DCC, SLC22A25, SIAH1,
BMS1P1, CCT6A3P, CTD-2554C21.2, CCDC148, C21orf91, WWOX, ZKSCAN7, ICE2, ZNF470, TTC28, TIGD1, NXNL2, PRR4, WDFY3, RAB11FIP2, EFCAB5, THAP9, CA5B, STRBP, CFAP91, ARMCX4, AC000367.1, LRRC37B, EFCAB6, NSD3,
ZNF726, ADAM32, KNOP1, TMEM33, TEX35, METTL6, GRK3, CCNT2, WDR17, SPIN4, TESPA1, FAM111B, NUGGC, ZNF483, ERCC8, C12orf60, ZNF845, ZNF26, MTRFR, RP11-255H23.2, MAPKAPK5, NBPF1, N4BP2, ZNF451, RP11-317B17.4,
CHMP1B2P, BEND3, CCND2, RP11-308D16.2, SETMAR, SGO1, ZNF761, CTCFL, PEX1, LIFR, LRP6, GTF2IP7, SYT16, ALG10, ZNF140, TAF1A, RFX3, RAD54L2, OPRD1, GLYAT, ZNF681, SPEF2, HELLS, DTWD1, MYO9A,
CNKSR3, LHX4, NSUN3, DICER1, NEDD4L, DMAC2L, MEIS1, UGT1A1, STX17, ZNF562, ZNF573, SMIM8, TLN2, CCDC169, PIK3C3, CYB5R5, ZNF460, ZNF623, BDP1, ZNF587, FAT3, KLRD1, ZNF493, FAM149B1, MLLT10,
CEP192, NBPF12, HNRNPA1P14, QSER1, CNOT10, TUT4, RASGRP1, REST, GABPB1, PCDHA4, PTPRG, CYP46A1, BCLAF3, ARHGAP11B, RP3-449O17.1, ZNF546, ZDHHC15, SASS6, GPLD1, NVL, KYNU, BAZ2B, POU2F1, ZGRF1, ZNF430

Transcription factor: ZNF519 (zinc finger protein 519)
